IL8- and CXCR2-mediated signaling events
Rattus norvegicus, NCI-Nature Pathway Interaction Database, Enrichment Map gene sets

Note: members projected from human orthologs

Genes (32):
- Akt1 (AKT serine/threonine kinase 1)
- Arrb1 (arrestin, beta 1)
- Arrb2 (arrestin, beta 2)
- Cbl (Cbl proto-oncogene)
- Cxcr2 (C-X-C motif chemokine receptor 2)
- Dnm1 (dynamin 1)
- Dock2 (dedicator of cytokinesis 2)
- Elmo1 (engulfment and cell motility 1)
- Fgr (FGR proto-oncogene, Src family tyrosine kinase)
- Gna14 (G protein subunit alpha 14)
- Gna15 (G protein subunit alpha 15)
- Gnai2 (G protein subunit alpha i2)
- Gnb1 (G protein subunit beta 1)
- Hck (HCK proto-oncogene, Src family tyrosine kinase)
- Lyn (LYN proto-oncogene, Src family tyrosine kinase)
- Pdpk1 (3-phosphoinositide dependent protein kinase-1)
- Pik3cg (phosphatidylinositol-4,5-bisphosphate 3-kinase, catalytic subunit gamma)
- Pik3r6 (phosphoinositide-3-kinase, regulatory subunit 6)
- Plcb1 (phospholipase C beta 1)
- Plcb2 (phospholipase C, beta 2)
- Plcb3 (phospholipase C beta 3)
- Pld2 (phospholipase D2)
- Ppp2ca (protein phosphatase 2 catalytic subunit alpha)
- Ppp2r1a (protein phosphatase 2 scaffold subunit A alpha)
- Prkca (protein kinase C, alpha)
- Prkcb (protein kinase C, beta)
- Prkcg (protein kinase C, gamma)
- Rab11a (RAB11a, member RAS oncogene family)
- Rab5a (RAB5A, member RAS oncogene family)
- Rab7a (RAB7A, member RAS oncogene family)
- Rac2 (Rac family small GTPase 2)
- Vasp (vasodilator-stimulated phosphoprotein)
